# hsa-miR-126

Organism: Homo sapiens
Source: Harmonizome dataset TargetScan Predicted Conserved microRNA Targets
Set type: microRNA
Association: target gene-microRNA associations predicted using conserved miRNA seed sequences
Measurement: association by computational motif search

Genes (25):
- PLXNB2 (plexin B2)
- PTPN9 (protein tyrosine phosphatase non-receptor type 9)
- RGS3 (regulator of G protein signaling 3)
- KANK2 (KN motif and ankyrin repeat domains 2)
- EFHD2 (EF-hand domain family member D2)
- CAMSAP1 (calmodulin regulated spectrin associated protein 1)
- ZNF219 (zinc finger protein 219)
- SPRED1 (sprouty related EVH1 domain containing 1)
- LRP6 (LDL receptor related protein 6)
- ARK2C (arkadia (RNF111) C-terminal like ring finger ubiquitin ligase 2C)
- CRK (CRK proto-oncogene, adaptor protein)
- IRS1 (insulin receptor substrate 1)
- PEX5 (peroxisomal biogenesis factor 5)
- PLK2 (polo like kinase 2)
- ADAM9 (ADAM metallopeptidase domain 9)
- PCDH7 (protocadherin 7)
- SLC7A5 (solute carrier family 7 member 5)
- THAP6 (THAP domain containing 6)
- DIP2C (DIP2 acetate--CoA ligase C (putative))
- EGFL7 (EGF like domain multiple 7)
- GNA13 (G protein subunit alpha 13)
- TOM1 (target of myb1 membrane trafficking protein)
- TRAF7 (TNF receptor associated factor 7)
- FBXO33 (F-box protein 33)
- AKAP13 (A-kinase anchoring protein 13)

Link: http://www.targetscan.org/cgi-bin/targetscan/vert_70/targetscan.cgi?mirg=hsa-miR-126
